DFFA
Homo sapiens, Harmonizome dataset MSigDB Cancer Gene Co-expression Modules

DNA fragmentation factor, 45kDa, alpha polypeptide. Apoptosis is a cell death process that removes toxic and/or useless cells during mammalian development. The apoptotic process is accompanied by shrinkage and fragmentation of the cells and nuclei and degradation of the chromosomal DNA into nucleosomal units. DNA fragmentation factor (DFF) is a heterodimeric protein of 40-kD (DFFB) and 45-kD (DFFA) subunits. DFFA is the substrate for caspase-3 and triggers DNA fragmentation during apoptosis. DFF becomes activated when DFFA is cleaved by caspase-3. The cleaved fragments of DFFA dissociate from DFFB, the active component of DFF. DFFB has been found to trigger both DNA fragmentation and chromatin condensation during apoptosis. Two alternatively spliced transcript variants encoding distinct isoforms have been found for this gene. [provided by RefSeq, Jul 2008] (NCBI Entrez Gene Database, 1676)

Link: http://www.broadinstitute.org/gsea/msigdb/cards/GCM_DFFA
Set type: co-expressed gene
Association: gene-gene associations by co-expression of genes across collections of microarray samples
Measurement: gene expression by microarray or RNA-seq

Genes (128):
ACTR6, ANKRD17, ARID1A, ARID4B, ARL5A, ARMC8, ASB3, BAZ2A, BCL2L1, BOD1L1, BRPF3, BTRC, C1orf52, C2CD3, C2CD5, CAND1, CCDC82, CELF1, CEP76, CHTOP, CIZ1, CLK4, CNOT7, COMMD9, CRNKL1,
CS, CSDE1, CTDNEP1, DFFA, DHX36, DMTF1, DYNC1I2, ELP1, EPC2, EPM2AIP1, ERG28, EXOC5, FAM168B, FAM8A1, FBRSL1, FBXO30, GTPBP1, HEATR5B, HECTD1, HECTD3, HNRNPH3, HNRNPR, HNRNPU, IPO5, IPO9,
ISCA1, KANK2, KAT7, KDM3B, KHDC4, KLHL42, KMT2A, KPNA3, LARS1, LEMD3, MARCHF6, MARF1, MED17, MEPCE, MEX3C, MTMR1, NAA25, NAA30, NAB1, NCOA5, NFYA, NGRN, NUP133, OGFOD1, PA2G4,
PDCL, PFAS, PHF2, POGZ, PPM1B, PRKRA, PRPF8, PRRC2B, RABGEF1, RALGAPA1, RAN, RBM17, RBM25, RBM8A, RBPJ, REPS1, RMDN3, RMND5A, RPL7L1, RTCA, SCARB2, SLC25A29, SLC25A33, SMAD2, SMC3,
SMG1, SNRNP200, SPAST, TAF9B, TARDBP, TBC1D10B, TCERG1, TOMM70, TRAPPC6B, TUBGCP3, UBA2, UBR7, UFSP2, USP19, USP33, VEZF1, VPS52, WDR70, YME1L1, ZBED1, ZBTB33, ZFAND5, ZFP62, ZMYM2, ZNF384,
ZNF512, ZNF529, ZNF655
